GO term: 5'-3' DNA/RNA helicase activity
Species: Schizosaccharomyces pombe
Database: Gene Ontology annotations
Description: Unwinding of a DNA/RNA duplex in the 5' to 3' direction, driven by ATP hydrolysis.
Identifier: GO:0033678
Synonyms: 5' to 3' DNA/RNA helicase activity; ATP-dependent 5' to 3' DNA/RNA helicase activity; ATP-dependent 5'-3' DNA/RNA helicase activity
Parent terms: is a DNA/RNA helicase activity
Aspect: molecular function
Evidence codes: IDA direct assay

Genes annotated directly (2):
- pfh1 (DNA repair and recombination protein): enables, IDA PMID:30053106
- sen1 (helicase Sen1): enables, IDA PMID:10545196
